Gene list: RBM4B
Species: Homo sapiens
Database: Enrichr library BioPlex 2017
Set type: proteins that physically interact with the named protein or belong to its complex
Resource: http://bioplex.hms.harvard.edu/

Genes (25):
ANGEL2, FCF1, HASPIN, MKRN2, MYEF2, NMNAT1, NUFIP1, POP1, POP4, RBM4, RPL10A, RPL26L1, RPL3, RPL5, RPP25, RPP38, RPP40, RPS3A, SACK1H, STAU1, TOP2A, TUBA8, ZCCHC8, ZFR, ZNF324
